Gene list: slx4
Organism: Homo sapiens
Source: Harmonizome dataset GeneRIF Biological Term Annotations
Set type: biological term
Association: gene-biological term associations from literature-supported statements describing functions of genes
Measurement: association by literature curation
SLX4 structure-specific endonuclease subunit. This gene encodes a structure-specific endonuclease subunit. The encoded protein contains a central BTB domain and it forms a multiprotein complex with the ERCC4(XPF)-ERCC1, MUS81-EME1, and SLX1 endonucleases, and also associates with MSH2/MSH3 mismatch repair complex, telomere binding complex TERF2(TRF2)-TERF2IP(RAP1), the protein kinase PLK1 and the uncharacterized protein C20orf94. The multiprotein complex is required for repair of specific types of DNA lesions and is critical for cellular responses to replication fork failure. The encoded protein acts as a docking platform for the assembly of multiple structure-specific endonucleases.[provided by RefSeq, Jan 2011] (NCBI Entrez Gene Database, 84464)

Genes (6):
- SUMO3 (small ubiquitin like modifier 3)
- MUS81 (MUS81 structure-specific endonuclease subunit)
- ERCC1 (ERCC excision repair 1, endonuclease non-catalytic subunit)
- GEN1 (GEN1 structure-specific endonuclease)
- SLX4 (SLX4 structure-specific endonuclease subunit)
- SUMO2 (small ubiquitin like modifier 2)
